Organism: Homo sapiens
Source: miEAA, miRTarBase mature

microRNAs (1):
hsa-miR-505-5p

microRNA set: MAP7D2
